Set: OE19
Species: Homo sapiens
Database: Harmonizome dataset CCLE Cell Line Gene CNV Profiles
Set type: cell line
Association: gene-cell line associations by copy number variation of gene across cell lines
Measurement: copy number variation by microarray

High copy number (548):
EIF1, PRPH, JUP, NT5C3B, PHF12, SEZ6, TROAP, P3H4, MIR586, TUBA1C, TUBA1B, TUBA1A, SUPT3H, C1QL4, HAP1, GAST, FKBP10, SPATS2, KRT17, MYO18A, KRT16, DNAJC22, KRT42P, BFSP1, DSTN,
BANF2, RRBP1, KIF16B, PIPOX, PPHLN1, RHEBL1, KMT2D, LMBR1L, DHH, ANKRD20A11P, PCSK2, CAPN11, TMEM63B, AARS2, MRPL14, NFKBIE, DRC5, TMEM151B, MIR4642, SLC35B2, MIR4647, HSP90AB1, CDC5L, SPATS1, TJAP1,
MAD2L1BP, LRRC73, CUL9, MRPS18A, SRF, LINC03040, ZNF318, POLH, DLK2, YIPF3, LINC01512, ABCC10, TTBK1, XPO5, GTPBP2, RSPH9, VEGFA, POLR1C, DNPH1, SLC22A7, CRIP3, RRP36, PPP2R5D, CUL7, PTCRA,
PEX6, GNMT, CNPY3, KLHDC3, MEA1, MRPL2, KLC4, DEFA1B, DEFA1, FKBP11, RND1, DRC2, PRKAG1, ARF3, DDN, WNT1, DDX23, WNT10B, PGAP3, ERBB2, IGSF11, SLC29A1, SNRPB2, OTOR, PTK7,
CHADL, MC5R, POTED, MIR1281, IMPA2, L3MBTL2, GNAL, CIDEA, CHMP1B, MPPE1, SEH1L, PSMG2, PTPN2, CEP192, RNMT, CEP76, MIMS1, MIR4526, LDLRAD4-AS1, MIR5190, TUBB6, PRELID3A, AFG3L2, SPIRE1, CCDC134,
MIR3156-3, RANGAP1, MTCL1, RAB12, ANKRD12, NDUFV2, RAB31, PPP4R1, RALBP1, TWSG1, TXNDC2, APCDD1, NAPG, NBPF9, UGT2B28, CSMD1, C18orf61, RPL7L1, PEX39, TBCC, ATP6V0CP3, PRPH2, BICRAL, C22orf46P, PHF5A,
TOB2, RBX1, XPNPEP3, PMM1, CSDC2, POLR3H, ACO2, TEF, ANKRD30BP2, SREBF2, CCSER1, LOC100192426, VAPA, MC2R, PIEZO2, SNU13, DESI1, XRCC6, EP300, LRFN2, ADCY10P1, LINC00951, NFYA, UNC5CL, TREML1,
OARD1, APOBEC2, TSPO2, TDRG1, LDLRAD4, MEI1, TMPRSS11E, ZC3H7B, TRIM64, FOXP4, MIR4641, NCR2, TREML2, TREM1, TREML4, TREML3P, TREML5P, TREM2, MDFI, UBR2, RUNX2, CD2AP, ADGRF1, TNFRSF21, TFEB,
PGC, TRERF1, PRICKLE4, FRS3, TOMM6, PTPRM, TDRD6, ANKRD66, ENPP4, SLC25A27, PLA2G7, IGFBPL1, ALDH1B1, ANKRD18A, FAM201A, FAM95C, ZCRB1, YAF2, OR2G6, LOC100507384, IKZF3, GRB7, MIR4728, MIEN1, MRPS10,
GUCA1A, C6orf132, GUCA1B, MEP1A, MED20, BYSL, USP49, CYP39A1, ENPP5, RCAN2, CLIC5, SHB, LINC02716, FAM226B, FAM226A, TAF8, CCND3, EXOSC3, SLC25A51, DCAF10, AQP4-AS1, LINC01193, ADGRF5, DISC1, TSNAX-DISC1,
SLC35C1, RAB33B, SETD7, MIR5582, MGST2, TRMT10B, AQP4, MIR302F, CHST9, NDUFC1, MGARP, PHF21A, PEX16, LARGE2, CRY2, FREY1, MAPK8IP1, NAA15, CKAP5, NF1P2, TTR, TRAPPC8, DSG2, B4GALT6, SLC25A52,
LOC100652770, DSG1, ELF2, CREB3L1, MIR3160-2, MIR3160-1, DGKZ, MIR4688, MDK, CHRM4, HARBI1, DSC1, CDH2, ATG13, ZNF408, DSC2, DSG3, AMBRA1, F2, ARHGAP1, DSC3, ZNF18, DSG4, KIR2DL4, SHISA6,
DNAH9, PCAT18, MAGI1-AS1, MAML3, KCTD1, MIR744, FGGY, MAP2K4, GJC1, HIGD1B, LRIG1, SNTN, C3orf49, THOC7, HEXIM2, HEXIM1, DBF4B, PRKACG, FXN, TMEM252, SYNPR, PABIR1, MAGI1, PRICKLE2-AS3, ATXN7,
KBTBD8, MIR4272, DNAAF19, GFAP, C1QL1, KIF18B, EFTUD2, ADAM11, DCAKD, ELAC2, SYNPR-AS1, PSMD6-AS2, ACBD4, LINC00670, ADAMTS9, ARHGAP27, MYOCD, FMNL1, SLC25A26, EBLN2, PRICKLE2-AS2, LINC00994, PRICKLE2-AS1, ARHGAP44, CDRT15P1,
COX10-DT, LINC00870, HS3ST3A1, PGM5-AS1, PSMD6, SUCLG2, BANCR, MIR204, MAP3K14, SPATA32, MAP3K14-AS1, NMT1, SLC35F2, PRICKLE2, CFAP95-DT, PTAR1, CFAP95, ADAMTS9-AS2, SMC5-DT, MAMDC2-AS1, LRRC37A4P, MTNR1B, ENTREP1, MAMDC2, SHQ1,
SLC16A7, GXYLT2, PPP4R2, CEMIP2, MIR1284, C9orf57, PROK2, GPR27, RYBP, GDA, SMC5, EIF4E3, KLF9, TAFA4, PGM5, MIR4490, FAT3, HMGN2, ABHD17B, MGC12916, TAFA1, CDRT15, C9orf85, SLC36A4, UBTFL1,
ZFAND5, MIR4731, MAPKAPK5-AS1, ADAM1A, ERP29, TMEM116, TRPM3, MIR3136, TMF1, TEX15, DHDDS, GSR, UBXN8, FOXP1, PPP2CB, HS3ST3B1, COX10, LIN28A, RASEF, RPL6, NAALAD2, CHORDC1, PLEKHM1, EED, C9orf153,
ALDH1A1, RPSAP9, RFK, UBA3, EOGT, TMC1, FRMD4B, RPL4, SNORD16, SNORD18C, SNORD18A, SNORD18B, MIR548AL, MIR1297, TUT7, ISCA1, TMEM135, MIR548AU, RAB11A, CCDC90B, ZNF683, MIR4311, CCDC89, TMEM126A, CREBZF,
TMEM126B, TEKT3, CCDC83, NAA25, PIP5K1B, TLE4, TVP23C, HIKESHI, NMRK1, MAPKAPK5, OAS1, RPH3A, OSTF1, LMOD3, ARL6IP5, PRSS23, NUTM2G, SNAPC5, SCARNA14, MIR1288, FZD4, RNU6-64P, LOC100506368, OR7E2P, UBQLN1,
DIS3L, IDNK, PRCP, TRAFD1, CDRT4, DEFB109A, MIR4300, RAB38, PCF11, ANKRD42, TIPIN, SNORA70E, DDIAS, RAB30-DT, FOXB2, AGTPBP1, PSAT1, PICALM, C9orf40, CARNMT1, MIR5007, MEIS3P1, TLE1, LOC440173, LOC494127,
LOC100506834, GAS1, LINC02872, GCNT1, GRM5-AS1, VPS13A-AS1, CENPV, CDRT7, MIR4511, PMP22, NUDT15, PCA3, UBB, DAPK1, SMAD6, TYR, VPS13A, LCTL, ZWILCH, CTSL3P, CTSL, HECTD4, MAP2K1, RORB, MTRF1,
SUCLA2, RAB30, ANP32B, SYTL2, MIR5006, RGCC, PRUNE2, KBTBD7, LINC01501, NAA16, OR7E37P, VWA8-AS1, DIRAS2, FAM181B, VWA8, GOLM1, TGFBR1, SEC61B, ALG2, ZNF462, COL15A1, TVP23C-CDRT4, SPIN1

Low copy number (366):
HLA-B, SLC2A13, PRICKLE1, EPHA7, NCKAP1L, PPP1R1A, MICB, LINC01281, SLC38A2, SLC38A1, LACRT, GLYCAM1, ZNF560, KIF21A, MXI1, CPNE8, REDIC1, ABCD2, PDE1B, MUCL1, ALG10B, DCD, ETV1, LINC00938, SCAF11,
ARID2, RACGAP1P1, DBX2, TWF1, PLEKHA8P1, IRAK4, PUS7L, NELL2, ANO6, ADAMTS20, TMEM117, LOC100506585, CXXC5, MOCOS, DOCK7, JMY, OTP, F2R, S100Z, NCRUPAR, BHMT, DMGDH, MIR5003, BHMT2, AGGF1,
SNORA47, CRHBP, ZBED3, MTMR2, SPZ1, LOC644936, ANKRD34B, MTRNR2L2, FAM151B, DHFR, PTPRK, ZFYVE16, MICA, HCP5, LRRK2, MTHFD1L, UBASH3A, HCG26, GUSBP15, PMCHL2, MCCC2, BDP1, BTF3, ANKRA2, UTP15,
TMEM174, FOXD1, CARTPT, TMEM171, CELF4, MIR4804, MIR4803, MAP1B, PTCD2, MRPS27, TNPO1, PDPR, GCNT3, FAM81A, SLTM, KGD4, CDK7, CCDC125, CENPH, TAF9, CCNB1, BNIP2, SLC30A5, MARVELD2, RAD17,
RPS23, MIR2116, CCNB2, HELZ, LDHAL6B, MSH3, RNF111, THBS4, POLK, GFM2, HEXB, NSA2, GCNT4, ENC1, ADAM19, MGAT4C, WDR41, SCAMP1, F2RL1, TBCA, F2RL2, TDRD5, HOMER1, ZCCHC9, ABCB5,
EGFR, GTF2H2B, SMA4, SMN1, SMN2, SERF1B, SERF1A, FOXB1, MINDY2, ATP6AP1L, TMEM167A, MIR3977, SCARNA18, CD180, SOAT1, GTF2A2, MTX3, FAM169A, HMGCR, POC5, SREK1IP1, SHISAL2B, GAPT, PLK2, LHFPL2,
ZBED3-AS1, TMEM161B-DT, PIK3R1, FCHO2, UBE2D2, LOC642366, ISL1, ADAM10, PELO, ZDHHC11, XRCC4, DIMT1, NBPF22P, CCNH, COX7C, SNORD138, MIR9-2, MIR9-2HG, RGS7BP, HAPLN1, ACOT12, MSH2, BTG3, C21orf91, MIR125B2,
LINC03147, TMPRSS15, LINC01549, MIR99A, C21orf91-OT1, MIRLET7C, CXADR, USP25, RASGRF2, LRRC70, KIF2A, CENPK, PPWD1, NLN, MIR4280, TRAPPC13, TRIM23, SGTB, ACTBL2, SSBP2, RASA1, HTR1A, FST, NDUFS4, ANKRD31,
CERT1, ITGA2, CRSP8P, SMIM15, EIF5AL1, ESM1, GZMA, HSPB3, GZMK, DHX29, MTREX, MCIDAS, MIR449C, CCNO, GPX8, MIR449B, MIR449A, SNX18, RNF138P1, MIR3660, CETN3, MIR5687, PLPP1, MIR581, MIR99AHG,
TMEM161B, ZNF366, LOC100303749, MEF2C, IL31RA, DDX4, ANKRD55, IL6ST, ERBIN, GPBP1, SLCO4C1, PARP8, RNF180, AP3B1, LOC100133050, ST8SIA4, MIR583, LINC01554, GPR150, SPATA9, RFESD, ERAP1, ARSK, LIX1, GLRX,
RHOBTB3, RIOK2, SKIC3, LNPEP, RGMB, RGMB-AS1, LOC100289230, CHD1, CDC20B, MBLAC2, POLR3G, MIR4790, MIER3, SETD9, ZSWIM6, PART1, SLCO6A1, PCSK1, SERINC5, PDZRN3, FAM174A, ERAP2, CKMT2, MIR548AE2, LYSMD3,
SREK1, GIN1, PPIP5K2, MACIR, PAM, MAP3K1, EDIL3, DEPDC1B, IPO11, ADAMTS6, FAM81B, ERCC8, CAST, CKMT2-AS1, NUDT12, ARHGEF28, SLC38A9, ELOVL7, ARL15, LINC03122, MYO1E, CHODL, NDUFAF2, PDE8B, CWC27,
ITGA1, MAST4, ADGRD1, DPP6, GTF2H2, DUX4L4, FGF12, LOC647859, SLF1, VCAN, EMB, RAB9BP1, ADGRV1, STS, DHRS4, SEMA6D, IQGAP2, EFNA5, MIR4767, ODF4, FAM238C, MCTP1, FRG2, AGA, ELL2,
WASHC2A, RAB3C, FBXL17, SPIN4, COL26A1, PNPLA8, KANK1, WWC2-AS2, CIBAR1P2, LOC389247, ING2, ADGRB3, CLDN22, CLDN24, WWC2, TRAPPC11, RWDD4, CDKN2AIP, SCAPER, ZNHIT3, CASP3, SLED1, LINC01093, LOC728175, MIR3945,
LOC731424, KIAA0825, CENPU, STOX2, CFAP97, PRIMPOL, FRG1, TPGS2, LRP2BP, ANKRD37, NEBL, SLC25A4, ASAH2, HSP90AA4P, MGC45800, LOC729737
